pralidoxime iodide
Homo sapiens, DSigDB

Evidence: PubChem bioassay activity

Targets (3):
- APOBEC3A (apolipoprotein B mRNA editing enzyme catalytic subunit 3A)
- CTDSP1 (CTD small phosphatase 1)
- ERAP1 (endoplasmic reticulum aminopeptidase 1)
